Neural Crest Differentiation
Homo sapiens, miEAA, miRPathDB WikiPathways mature

microRNAs (47):
- hsa-miR-9-3p
- hsa-miR-34c-5p
- hsa-miR-136-3p
- hsa-miR-15a-5p
- hsa-miR-22-3p
- hsa-miR-141-3p
- hsa-miR-506-3p
- hsa-miR-34b-5p
- hsa-miR-152-3p
- hsa-miR-181a-5p
- hsa-miR-296-5p
- hsa-miR-4288
- hsa-miR-33b-5p
- hsa-miR-675-5p
- hsa-miR-1910-5p
- hsa-miR-376b-5p
- hsa-miR-140-5p
- hsa-miR-8056
- hsa-miR-203a-3p
- hsa-miR-150-3p
- hsa-miR-29b-3p
- hsa-miR-512-5p
- hsa-miR-206
- hsa-miR-34a-3p
- hsa-miR-199a-5p
- hsa-miR-30c-5p
- hsa-miR-200b-3p
- hsa-miR-1-3p
- hsa-miR-216b-5p
- hsa-miR-9-5p
- hsa-miR-376c-5p
- hsa-miR-1246
- hsa-miR-204-5p
- hsa-miR-3162-3p
- hsa-miR-1247-5p
- hsa-miR-632
- hsa-miR-34a-5p
- hsa-miR-139-5p
- hsa-miR-145-5p
- hsa-miR-543
- hsa-miR-96-5p
- hsa-miR-138-5p
- hsa-miR-1294
- hsa-miR-4316
- hsa-miR-1203
- hsa-miR-200a-3p
- hsa-miR-155-5p
